GO term: heat acclimation
Species: Rattus norvegicus
Database: Gene Ontology annotations
Description: Any process that increases heat tolerance of an organism in response to high temperatures.
Identifier: GO:0010286
Parent terms: is a response to heat
Child terms with annotated genes: cellular heat acclimation (5)
Aspect: biological process
Evidence codes: IMP mutant phenotype

Genes annotated directly (1):
- Il1r1 (interleukin 1 receptor type 1): involved in, IMP PMID:19022353

Further genes annotated to more specific terms (5):
- Hsbp1 (heat shock factor binding protein 1)
- Hsbp1l1 (heat shock factor binding protein 1-like 1)
- Hspa1a (heat shock protein family A (Hsp70) member 1A)
- Hspa1b (heat shock protein family A (Hsp70) member 1B)
- Rbbp7 (RB binding protein 7, chromatin remodeling factor)
